# ZNF418 human tf ARCHS4 coexpression

Organism: Homo sapiens
Source: Enrichr library ARCHS4 TFs Coexp
Set type: genes whose expression correlates most with the named gene across public RNA-seq samples
Resource: http://amp.pharm.mssm.edu/archs4

Genes (299):
ZFP1, SSX6P, PRDM12, ZFP42, CALM2, GARIN5A, UBE2N, TIPE3, RIMKLB, SINHCAF, HMGB1, AL590762.7, HSPE1P11, NASP, MDM4, TP53BP1, RP11-536L3.4, KRT18P24, TOP2B, ORC4, SALL4, ELAVL2, MARCHF7, FANCL, HNRNPDL,
NCR2, ZNF141, DPPA4, LRP6, DNAAF2, CFL1P1, USP9Y, MPLKIP, ARHGAP28, LRRN1, ZNF649, ZNF614, USP44, MSH2, FDPSP7, ZNF486, ZNF730, DNAJC28, AGO3, CBX5, RP11-428G5.7, STOX2, PAFAH1B2, STMN1, SUMO1,
PDE4C, TUT4, TRDMT1, SOX4, GTF2A2, CACYBP, KLHL23, C1orf52, SMARCAD1, PTBP2, RPS6P7, ST6GALNAC3, ZNF260, ZNF606, ZNF292, ZBED5, IPO5P1, RAMAC, PTPRG, RFX3, ZNF492, KIAA1958, RP1-27O5.3, AASS, DNAJA1,
ZNF577, ZNF716, STK33, MORF4L1, ZNF626, WSB1, TRIM49, ZNF738, PCDHB2, AL590762.10, ZNF227, RBMXL2, ZNF675, ST6GAL2, ABRAXAS1, AC011043.2, L1TD1, RP11-304C12.4, ZNF876P, UGGT2, SRSF3, RBPJ, WRN, TP53INP1, ZNF610,
NLGN4Y, ZC3H14, UBXN2B, DPYSL2, SRSF10, CCDC38, LCORL, SMG1P5, ST8SIA2, ARID4A, NPY5R, MPPED2, ZC4H2, MAS1, CEP78, ABI2, DTWD1, TMSB15A, G2E3, ZNF835, ZNF91, AP006285.1, ZIK1, NREP, ATP5F1A,
ZIC2, ZNF570, SETP10, ARL17B, BRCA2, ACVR2A, ZNF681, ZMYM5, ZNF826P, CBR4, RP11-129B9.2, MRPL42, ZNF714, YWHAQP5, GAN, SHPRH, ATP6V1G1P7, CETN3, KLHL7, POU5F2, NUP35, MED17, BMPR1A, RP11-746M1.2, AC005752.10,
MMS22L, ZNF28, FUT9, RP11-364B14.3, TAF7, TIA1, HSPA7, ZNF426, KIAA1549, ZNF605, DDX5, AC073109.2, RP1-290F12.3, SRP9, JAKMIP2, SHISA2, RANBP17, SNRPN, SBNO1, ZNF286B, ZNF84, SUCLA2, RPP30, SLC25A53, ANKRD10,
CTD-3006G17.2, DEPDC1B, FKBP3, JAM2, SMC3, RP11-339B21.8, ZNF254, SKIDA1, ZNF502, ZNF718, ANP32E, ZNF708, HNRNPH1, CCNJ, JRKL, NUDT10, RNPS1P1, PRIM1, PSMD14, FUBP1, PGAM1P7, NANOG, AC110299.5, HDAC2, UBAP1L,
USP33, ATXN10, CXADR, CA14, TET1, CTB-50E14.5, ZNF814, TBPL1, CCDC138, MMADHC, METTL22, N4BP2L2, UBE2E3, ZNF678, HNRNPA1, NUDT11, HTR3C, AC138744.2, PSIP1, AC011841.1, ZNF875, BAZ2B, DYNAP, DPPA2P1, ZNF532,
RPGRIP1L, EIF4E, SSBP2, RBM45, ZNF813, RP4-814D15.1, RO60, RUFY2, UBR1, SUMO2, ZNF43, ZFR2, PPIP5K2, NTRK1, MAP1B, S100PBP, WNK3, AP006285.2, SNAPC3, TCF4, ZNF658B, TMEM33, DOK5, PRKD1, TNRC6B,
ZDHHC15, MATR3, ZNF586, RP11-420K10.1, GLB1L3, ANKRD6, OTUD6A, MLF1, ZNF138, PGAP1, FGD4, ZNF880, ZNF93, ETNK1, ZNF969P, ZNF121, OR8S1, DCP2, ZNF432, ZNF684, GTF2IP7, NR6A1, HSPA8P11, GSAP, FNBP1L,
GABRB3, NAE1, IP6K2, ZNF253, C3orf49, USP28, AMD1P4, ACAT2, MIX23P5, ZNF195, CTPS2, ZRANB2, ACVR2B, PTP4A1P3, FZD3, ZKSCAN2, DACT1, HELLS, TERF1, NFYB, WASF1, RP11-382A20.3, ZNF732, CROCCP3
